Organism: Homo sapiens
Source: miEAA, NPInter precursor

microRNAs (2):
- hsa-mir-210
- hsa-mir-421

microRNA set: ANAPC11
